Organism: Mus musculus
Source: Enrichr library MGI Mammalian Phenotype 2017
Set type: genes associated with a phenotype

Genes (27):
Ctsd, Eml1, Foxp2, Ltn1, Htt, Drd2, Hgs, Lmna, Th, Atp2a2, Six1, Gli2, Ireb2, Adcy5, Bahcc1, Pde10a, Chordc1, Cyp19a1, Ntan1, Spr, Park7, Slc6a9, Slc18a2, Pex13, Ube3a,
Foxp3, Bcat2

Set: MP:0005156 bradykinesia
